# NSC-116702

Organism: Homo sapiens
Source: DGIdb

Targets (5):
- CYP1A2 (cytochrome P450 family 1 subfamily A member 2): DTC
- HSD17B10 (hydroxysteroid 17-beta dehydrogenase 10): DTC
- RAB9A (RAB9A, member RAS oncogene family): DTC
- SMN1 (survival of motor neuron 1, telomeric): DTC
- SMN2 (survival of motor neuron 2, centromeric): DTC
